# Prdm15 (PR domain containing 15)

Organism: Mus musculus
Source: ChIP-Atlas target genes
Method: ChIP-seq peaks within 1 kb of the transcription start site, averaged over public experiments; at most 1,000 genes are listed

Genes ranked by mean peak score (1000):
Wwox, Kansl3, Foxk1, Cenpu, Zmym3, Itgb1bp1, Cpsf3, Spry1, Ints10, Actr3, Zfp609, Arx, Rap2a, Kif16b, Cited2, Pls1, Wwp1, Pde8a, Trappc9, Nfkbiz, Usp3, Kmt2c, Rgl2, Sema6a, Ptpn3,
Eps15, Tjp3, Ppat, Paics, Pigm, Foxk2, Insr, Lrrc1, Rprd2, Flywch1, Gpc4, Zmiz1, Ssbp2, Casz1, Plekha8, Large1, Ubc, Sos1, Plcb4, Zfp521, Sema6b, Pcdh9, Maml3, Notch3, Smarcd2,
Tut7, Mcc, Faah, Tk1, Afmid, Igf1r, Nhs, Ncam1, Prickle1, Coasy, Mfap3l, Fut10, Cux2, Mycbp2, Dnmbp, Atg7, Kcnj4, Nphp4, Kcnab2, Chmp5, Bag1, Pgk1, Adgrl1, Kdsr, Tdrd3,
Ctnnd2, Rap2b, Usp2, Adgrl3, Cux1, Tmem205, Ccdc159, Rspo1, Plch1, Trnau1ap, Osbpl5, Zfp395, Syt7, Mtpn, Shb, Morc3, Fitm2, Cpd, Krt19, Gabpb2, Efnb3, Paox, Vps37d, As3mt, Mnd1,
Zfp704, Adsl, Zcchc14, Arid1b, Unc5a, Wsb1, Stat2, Cdyl, Prr14l, Scyl1, Pomt2, Gstz1, Lsm8, Ptprr, G3bp2, Mgat1, Coq2, AW549877, Fcor, Slain1, Ints4, Gm5148, Ap3b1, Mrgpre, Cdc42ep3,
Pak5, Trpm4, Cxxc5, Memo1, Klf7, Acin1, 1700123O20Rik, Cul1, Cisd1, Lamb2, Mnt, Dennd2c, Chst8, Greb1, Dab2ip, Fzd1, Dlgap3, Lnpep, Apbb2, Prkcz, Cadm2, Cfap43, Rcor3, Ddx59, Syngr2,
Sytl1, Syce2, Galnt10, Satb1, Krt8, Tet1, Pik3c2a, Flywch2, Tmem121b, Kcna4, Slc39a6, Elp2, Prr14, Lif, Sgms1, Aifm1, Bcl7c, Scamp1, Emx2, Acbd5, Lratd2, Kdg4, Dync2i2, Rbpj, Selenov,
Rmp64, Swsap1, Oxct1, Yap1, E2f6, Nutf2, B4galt1, Wdr47, Zfp219, Pole2, Ctdsp2, D16Ertd472e, Rassf10, Polr1d, Lnx2, Prdm15, N4bp3, Cyp4f39, Gli1, Baiap2, Naglu, Dlgap4, Pak1, Kmt2a, Il6st,
Itga3, Dab2, Trappc2l, Galns, Kctd2, Atp5pd, Ubl5, Fbxl12, Nkx2-4, Zfp319, Usb1, Plekhf1, Szrd1, Spr, Ppp6r1, Chaf1b, Tmem218, Lipe, Rtkn, Alkbh2, B4galt3, Tmem129, Tacc3, Bcar1, Slc35e4,
Gstt2, Cntn4, Lrrc8b, Dync1li1, Arhgef6, Emx1, Rhpn2, Grik3, Ahdc1, Minar1, Cndp2, Tec, Taf6l, Slc39a7, Rxrb, Timm23, Parg, Kyat1, Gprin2, Tril, Eif4e3, Pcdhga4, Gclc, Bcat1, Pgpep1l,
Agap2, Tmeff1, Kcnj6, Rassf7, Acvr2a, Trim3, Galnt17, Dpp10, Serping1, Gpr137, Bad, Zfp36l2, Chid1, Bnc2, Hyal2, Ccdc74a, Ankdd1b, Mak16, Mprip, Mis18bp1, Foxo3, Pde4a, Ccne2, Adk, Afap1l2,
Spred2, Arid1a, Rnf14, Ap3m1, Fbxo30, Psmb8, Gpc6, Med12l, Trim6, Gdpd5, Cited1, Neo1, Camkv, Hip1, Pdk4, Tef, Nr1d2, Adgrb3, Zfp647, Rps28, Ndufa7, Tmem229b, Ttc4, Sspn, Acsl5,
Scin, Cdc34, Snx15, Nfatc4, Fgf12, Rbm4b, Zkscan16, Cttnbp2nl, Smpd2, Ppil6, Pank2, Zmym5, Cntnap2, Sec24c, Ticam2, Ptges2, Pbx2, Txn1, Shmt1, Dlx1, Stx12, Cers6, Zfp423, Prkag1, Crispld1,
Rab3b, Tpbg, Prkag2, Wdr62, Trim36, Eml2, Srrm4, Robo1, Pan2, Tigd5, Eef1d, Yif1b, Arid4a, Trmt2b, Psmb11, Zfand3, Msantd2, Mvd, Rspry1, Psme3ip1, Kansl1l, Ankrd6, Sfi1, Kazn, Pcnx1,
Pex2, Zfp382, Rer1, Morn1, Pcp4l1, Nagk, Zdhhc12, Slc66a3, Agrn, Slc38a3, Dbp, Tubb2b, Cdc50a, Chmp4c, Orai1, Ift52, Pkm, Dlec1, Sod1, Gdpgp1, Cib1, Thy1, Slc66a2, Fads2, Adra1a,
Wrap53, Zmym2, Ankrd13c, Preb, Lrrc8a, Trp53, Rbm26, Pou4f2, Kcnk6, Dhrs7, Jade3, Adamts10, Brd3, Zfp267, Lama3, Fuom, Zfand2b, Oasl1, Tia1, Pdia5, Zfp13, Ccdc28b, Dsn1, Rnf125, Eipr1,
Map2k2, Ripply3, Nr2c2ap, Phactr1, BC034090, Dnajc16, Slc25a29, Irf9, Capza1, Mn1, Actb, Zfp280d, Pik3r1, Pnpla6, Tdrd7, Scrn2, Dhx35, Acly, Catsperg1, Yipf1, Dtd2, Sap130, Tcaf1, Tor1b, Dnaaf10,
Pno1, Gcnt2, Unc5d, Rxra, Dnajc10, Pck2, Cxadr, Abl1, Vinac1, Ttl, Parp16, Zfp703, Cpne8, Erc1, Zfp459, Dtx3, Mb21d2, Fbxw2, Mgat5, Drc8, Gpr137b, Glrx5, Cdc37l1, Elapor1, Cfap276,
Caps2, Nsmce4a, Cirbp, Elmo2, Tmem248, Cep55, Tmem50b, Nprl3, Zeb1, Ndel1, Id4, Sncb, Tedc1, Tm9sf2, Rbpms2, Myo1e, Cyp4v3, Trim9, Tead1, Fhip2b, Tead4, Pip4p1, Sfxn5, Acss3, Arfip1,
Nod1, Atp5mg, Utp3, Dnajc6, Polb, Hectd3, Zfp30, Pgpep1, Rasgef1b, Cysrt1, Naa30, Ltb4r2, Sema4c, Mtfr1l, Aff2, Slc9d1, Dcun1d2, Ush1c, Ubap1, Sipa1l3, Sox21, Cnksr3, Cdr2l, Tmem178b, Fdft1,
Abhd2, Naa50, Atp6v1a, Fancg, Ccdc117, Tescl, Timeless, Plekha7, Acy1, Vps13b, Cmtm8, Ptma, Stx16, Ntaq1, Mapk8ip1, Gsn, Paip2b, Shroom1, Lhx2, Man1a2, Parp2, Prodh, Hapln3, Mcfd2, Dtd1,
Pheta2, Il1rap, Lactb, Cd59b, Map3k21, Wwtr1, Tsku, Pdgfc, Mosmo, Gfpt2, Nedd4l, Ndrg1, Spsb4, Gpt2, Zfp580, Aspg, Slc30a4, Higd1a, Tmem126a, Spring1, Rnft2, P2rx4, Fbxo16, Cavin1, Abcb1b,
Cyp2j9, Ano5, Jcad, Ccdc17, Tex2, Fam222b, Usp46, Rac1, Snf8, Fbxl22, Vcl, Zfp830, Cct6b, Fus, Odf2, Sypl2, Kyat3, Mettl17, Mcl1, Zfp879, Hdac1, Npdc1, Gdi2, Efs, Magohb,
Alkbh5, Mab21l4, Dock8, Hmgb1, Jpt2, Tmem135, Zyx, Irf2, Strn3, Fzd4, Chst11, Zfp451, Slc66a1, Chrac1, Akr7a5, Glg1, Ypel2, Ttll4, Zfp110, Togaram1, Klhl28, Slc60a2b, Slc22a3, Tmem43, Chchd4,
Meaf6, Gata3, Ints14, Mier3, Dusp9, Ppp2r1a, Nckap1, Gas2, Fancf, Gapdh, Ap3m2, N4bp2, Zfp978, Crb1, Hmgn3, Gna14, Tex30, Smad7, Uap1, Pigx, Cep19, Rwdd1, Gas1, Magi1, Riox1,
Ptpre, Micu1, Sirt2, Nfkbib, Slc35e2, Colgalt1, Rabif, Bspry, Abat, A4galt, Dpm2, Hsd11b2, Tmem191, Ulk1, Zfp692, Zfp11, Best2, Stap2, Mpnd, Mtus1, Zc3h4, Pard3, Slc43a1, Foxp4, Piezo2,
Man2b1, Atl3, Ppif, Jag1, Hspb1, Lpin3, Grm2, Rps6kl1, Dnpep, Eef2kmt, Pycr2, Trpm6, Syt14, Smarca5, Elk4, Map1a, Lhx1, Cep350, Ubtd1, Mms19, Safb2, Safb, Fbxl3, Myh9, Kcnk2,
Donson, Aktip, Use1, Ptprm, Slc36a1, Rnf13, Proser2, Naa60, Crebrf, Dcun1d5, Srgap3, Ttc39b, Upp2, H2-K1, Acvr1, Acsl6, Ccdc6, Arhgef1, Zswim5, Stx5a, Ece1, Tmem132c, Mphosph8, Pusl1, Acap3,
Stat5a, Sp6, Otud5, Cdk10, Cgnl1, Zc3h8, Nrm, Gfra4, Erbb2, Mtmr10, Lamtor3, Champ1, Mt3, Nmnat1, Lzic, Tex54, Rufy1, Kctd3, Ttll12, Bcl7b, Limk2, Capn6, Pter, Sgsm1, Dux,
Plppr1, Vgll3, Cep170b, Ncdn, Tom1l1, Timmdc1, Rpl37, Enox2, Ccdc15, Efcab14, Stam2, Vangl2, Slc12a6, Prune1, Ppp6c, Birc2, Rab27a, Snapc2, Cfap58, Ptk7, Zfp940, Afg2b, Mphosph6, B4galt4, Camk2n2,
Exoc2, Plec, Wdr1, Slco4c1, Cabyr, Pid1, Gss, Cdo1, Parva, Klf5, Tsc22d4, Vps72, Hmcn1, Tmem87b, Rab10, Gabarapl2, Ash2l, Thbs1, Tmem151b, Ccar1, Nars1, Erich1, Mettl26, Lca5l, Prelid3a,
Ppp1r3b, Dcaf12, Ptprf, Spag4, Rmdn1, Casp8ap2, Tnpo1, Hjurp, A730008H23Rik, Bclaf1, Lta4h, Uba2, Sgcb, Ano6, Lsm14b, Mindy1, Hoatz, Padi2, Pcdhga11, B4galnt3, Csrnp2, Tmem267, Trim28, Dmrt2, Stpg3,
Wnt5b, Pten, Rhox6, Ccdc125, Rcl1, Dkk1, Mageb16, Mtmr11, Atg101, Abtb3, Nubp1, Ppp1r3g, Slitrk4, Trappc4, Rps25, Scrt2, Zfp473, Vrk3, Slc39a4, Rhobtb2, Lztfl1, Dcc, Pm20d2, Zfp930, Aldoa,
Rad51, Set, Elp5, Ctdnep1, Trpm3, Rnf122, Rrm2b, Cep126, Rab3il1, Mad2l1, Ctdsp1, Zfp277, Dock4, Cyria, Mdk, Bmp3, Bmyc, Prkcd, Lasp1, Crtc3, Madcam1, Nipa1, Extl1, Hacd2, Cdh18,
Kank3, Slc18b1, Gtpbp4, Il17rc, Tmem50a, Nde1, Coq9, Ciapin1, Idh1, Esyt2, Nup133, Scarb2, Gstp2, Anxa4, Arid4b, Shd, Pikfyve, Pdp2, Itpkc, Ggps1, Pfkp, Esco1, Abhd10, Ckmt1, Ccng1,
Psmc3ip, Ankrd28, Pnisr, Rab28, Slc2a4, Rflna, Lrrc36, Kctd19, D630045J12Rik, Zscan22, Krt18, Ulk2, Loxl3, Dok1, Btbd3, Prpf8, Serhl, Sdcbp, Arap1, Tnik, Ints9, Hmbox1, Chek1, Fam234a, Slc68a2,
Cdr2, Adap2, Cyp51, Slc17a5, Osbpl1a, Sgo2a, Ehd4, Col9a3, Gsx2, Stag1, Abcf3, Wnk2, Ldaf1, Oas1c, Oas1b, Cryl1, Xpo7, Ints6l, Cdc42se2, Tm9sf4, Mospd3, Sesn3, Sntb1, Cse1l, Proca1,
Trio, Kdelr2, Ubxn10, Pla2g2c, Rfxap, Prkg1, Camk1d, Bcam, Atxn1, Rab5c, D3Ertd751e, Vasn, Tiam1, Eid2b, D930020B18Rik, Fut1, Rpusd2, F2rl1, Aif1l, L3mbtl4, Taf1d, Ston1, Bkgd, Rel, Tcea1,
Dock6, Pik3c2b, Kctd11, Slc37a3, Nos1ap, Tmem184b, Timm50, Cdc42ep2, Whr1, Hnrnpdl, Fbf1, Enoph1, Dxo, Ncoa5, Rpusd1, Pip4k2c, Chtf18, Rab8a, Oaf, Dek, Mettl21a, Pex11b, Sdad1, Btbd2, Pofut2,
Vps25, Plcd1, Sec63, Nmt2, Mtrex, Dhx29, Sash1, Oaz2, Iqgap3, Adcy4, Gtf3c4, Ddx31, Cstad, Glt28d2, Gmfb, Riiad1, Asf1b, Decr2, Cspg4, Spout1, Mnmip1, Ahcy, Perp, Hexa, Ybx3
